# Levoketoconazole

Organism: Homo sapiens
Source: Probes & Drugs

Targets (11):
- CYP11B1 (cytochrome P450 family 11 subfamily B member 1): inhibitor; drug target
- UGT1A1 (UDP glucuronosyltransferase family 1 member A1): biochemical pActivity 5.39
- UGT2B10 (UDP glucuronosyltransferase family 2 member B10): biochemical pActivity 4.66
- CYP3A4 (cytochrome P450 family 3 subfamily A member 4): biochemical pActivity 7.34
- UGT2B7 (UDP glucuronosyltransferase family 2 member B7): biochemical pActivity 4.22
- CYP51A1 (cytochrome P450 family 51 subfamily A member 1): inhibitor
- UGT1A4 (UDP glucuronosyltransferase family 1 member A4): biochemical pActivity 4.24
- CYP11B2 (cytochrome P450 family 11 subfamily B member 2): inhibitor
- CYP17A1 (cytochrome P450 family 17 subfamily A member 1): inhibitor; biochemical pActivity 7.42
- UGT1A6 (UDP glucuronosyltransferase family 1 member A6): biochemical pActivity 4.72
- CYP11A1 (cytochrome P450 family 11 subfamily A member 1): inhibitor
